presynaptic active zone cytoplasmic component
Rattus norvegicus, Gene Ontology annotations

A specialized region below the presynaptic membrane, characterized by electron-dense material, a specialized cytoskeletal matrix and accumulated (associated) synaptic vesicles.

Identifier: GO:0098831
Synonyms: cortex of presynaptic active zone; presynaptic zone cortex
Parent terms: is a cell cortex region; part of presynaptic active zone
Child terms with annotated genes: cytoskeleton of presynaptic active zone (2)
Aspect: cellular component
Evidence codes: IBA biological aspect of ancestor; IDA direct assay; IEA electronic annotation; ISO sequence orthology

Genes annotated directly (14):
- Pclo (piccolo (presynaptic cytomatrix protein)): is active in, IDA (part of parallel fiber to Purkinje cell synapse) PMID:21712437; IDA (part of glutamatergic synapse; part of retina) PMID:21712437; IDA (part of glutamatergic synapse; part of cerebellum) PMID:21712437; IDA (part of retina) PMID:21712437; 2 more
- Pick1 (protein interacting with PRKCA 1): located in, IDA PMID:28057533
- Rims3 (regulating synaptic membrane exocytosis 3): is active in, IBA
- Rims1 (regulating synaptic membrane exocytosis 1): is active in, IDA (part of glutamatergic synapse; part of hippocampal formation) PMID:27462810; IDA (part of retina) PMID:9252191; IDA (part of spinal cord) PMID:9252191; IBA; 1 more | located in, IEA
- Gucy1b1 (guanylate cyclase 1 soluble subunit beta 1): is active in, IDA (part of glutamatergic synapse; part of hippocampal formation) PMID:12388603
- Bsn (bassoon (presynaptic cytomatrix protein)): is active in, IDA (part of hippocampal mossy fiber to CA3 synapse) PMID:10340516; IDA (part of glutamatergic synapse; part of cerebellum) PMID:10340516; IDA (part of GABA-ergic synapse; part of cerebellum) PMID:10340516; IDA (part of GABA-ergic synapse; part of hippocampal formation) PMID:10340516; 3 more
- Nr3c2 (nuclear receptor subfamily 3, group C, member 2): is active in, IDA (part of glutamatergic synapse; part of amygdala) PMID:21179518
- Erc2 (ELKS/RAB6-interacting/CAST family member 2): is active in, IDA (part of hippocampal formation) PMID:12391317; IBA; ISO
- Ctnnd1 (catenin delta 1): is active in, IDA (part of Schaffer collateral - CA1 synapse) PMID:12727444; IDA (part of hippocampal mossy fiber to CA3 synapse) PMID:12727444; IDA (part of glutamatergic synapse; part of cerebellum) PMID:12727444; IDA (part of glutamatergic synapse; part of hippocampal formation) PMID:12727444
- Rims2 (regulating synaptic membrane exocytosis 2): is active in, IDA (part of photoreceptor ribbon synapse) PMID:9252191; IDA (part of spinal cord) PMID:9252191; IBA | located in, IEA
- Ctbp2 (C-terminal binding protein 2): is active in, IEA; ISO
- Rimbp2 (RIMS binding protein 2): is active in, IBA; ISO
- Erc1 (ELKS/RAB6-interacting/CAST family member 1): is active in, IDA (part of hippocampal formation) PMID:12391317; IBA
- Osbpl2 (oxysterol binding protein-like 2): is active in, IEA

Genes annotated directly: is active in, ISO (6):
Ctnna2, Ctnnb1, Ctbp1, Stxbp1, Iqsec2, Ppfia3
